Organism: Sus scrofa
Source: Gene Ontology annotations
Aspect: molecular function
Evidence codes: IEA electronic annotation

Genes annotated directly (1):
- NAGK (N-acetylglucosamine kinase): enables, IEA

GO term: muramyl dipeptide kinase activity
Catalysis of the reaction: ATP + muramyl dipeptide = ADP + H+ + 6-O-phospho-muramyl dipeptide.
Identifier: GO:0160047
Parent terms: is a kinase activity
